Organism: Xenopus tropicalis
Source: Alliance of Genome Resources disease annotations
Evidence codes: IEA electronic annotation

Associated genes (78):
- aifm1 (apoptosis inducing factor, mitochondria associated 1): marker via orthology, IEA based on Aifm1 (Rno)
- ak1 (adenylate kinase 1): marker via orthology, IEA based on Ak1 (Rno)
- apaf1 (apoptotic peptidase activating factor 1): marker via orthology, IEA based on Apaf1 (Rno)
- ar (androgen receptor): implicated via orthology, IEA based on Ar (Rno)
- atp5f1a (ATP synthase F1 subunit alpha): marker via orthology, IEA based on Atp5f1a (Rno)
- azgp1 (provisional) (alpha-2-glycoprotein 1, zinc-binding (provisional)): implicated via orthology, IEA based on HFE (Hsa)
- bax (BCL2-associated X protein): marker via orthology, IEA based on Bax (Rno)
- bcl2 (B-cell CLL/lymphoma 2): marker via orthology, IEA based on Bcl2 (Rno)
- cast (calpastatin): marker via orthology, IEA based on Cast (Rno)
- cav1 (caveolin 1): implicated via orthology, IEA based on CAV1 (Hsa)
- ccng1 (cyclin G1): marker via orthology, IEA based on Ccng1 (Rno)
- cebpb (CCAAT enhancer binding protein beta): marker via orthology, IEA based on CEBPB (Hsa)
- cfl1 (cofilin 1 (non-muscle)): marker via orthology, IEA based on Cfl1 (Rno)
- chuk (component of inhibitor of nuclear factor kappa B kinase complex): implicated via orthology, IEA based on Chuk (Rno)
- col1a2 (collagen type I alpha 2): marker via orthology, IEA based on Col1a2 (Rno)
- ctsl (cathepsin L): marker via orthology, IEA based on Ctsl (Rno)
- dag1 (dystroglycan 1): marker via orthology, IEA based on Dag1 (Rno)
- eif2b5 (eukaryotic translation initiation factor 2B subunit epsilon): implicated via orthology, IEA based on Eif2b5 (Rno)
- eif2s1 (eukaryotic translation initiation factor 2 subunit alpha): marker via orthology, IEA based on Eif2s1 (Rno)
- endog (endonuclease G): marker via orthology, IEA based on Endog (Rno)
- fabp4 (fatty acid binding protein 4, adipocyte): marker via orthology, IEA based on Fabp4 (Rno)
- fabp5 (fatty acid-binding protein 5): marker via orthology, IEA based on Fabp4 (Rno)
- fbxo32 (F-box protein 32): implicated via orthology, IEA based on Fbxo32 (Rno)
- fis1 (fission, mitochondrial 1): marker via orthology, IEA based on Fis1 (Rno)
- foxo4 (forkhead box O4): marker via orthology, IEA based on Foxo4 (Rno)
- ghr (growth hormone receptor): marker via orthology, IEA based on Ghr (Rno)
- homer2 (homer scaffold protein 2): marker via orthology, IEA based on Homer2 (Rno)
- hsf1 (heat shock transcription factor 1): implicated via orthology, IEA based on Hsf1 (Rno)
- hsp90ab1 (heat shock protein 90kDa alpha family class B member 1): marker via orthology, IEA based on Hsp90ab1 (Rno)
- igf1 (insulin like growth factor 1): marker via orthology, IEA based on IGF1 (Hsa)
- ikbkb (inhibitor of kappa light polypeptide gene enhancer in B-cells, kinase beta): implicated via orthology, IEA based on Ikbkb (Rno)
- il6 (interleukin 6): marker via orthology, IEA based on IL6 (Hsa)
- kras (KRAS proto-oncogene, GTPase): marker via orthology, IEA based on Kras (Rno)
- LOC100490728 (major histocompatibility complex class I-related gene protein-like): implicated via orthology, IEA based on HFE (Hsa)
- LOC100491668 (eukaryotic translation initiation factor 2 subunit 1): marker via orthology, IEA based on Eif2s1 (Rno)
- mfn2 (mitofusin 2): marker via orthology, IEA based on Mfn2 (Rno)
- mhc1-uaa (major histocompatibility complex, class I, UA alpha chain): implicated via orthology, IEA based on HFE (Hsa)
- mhc1-uba1.2 (major histocompatibility complex, class 1, UB alpha chain, subfamily 1, member 2): implicated via orthology, IEA based on HFE (Hsa)
- mhc1-uba12 (major histocompatibility complex, class 1, UB alpha chain, subfamily 12): implicated via orthology, IEA based on HFE (Hsa)
- mhc1-uba13 (major histocompatibility complex, class 1, UB alpha chain, subfamily 13, member 1): implicated via orthology, IEA based on HFE (Hsa)
- mhc1-uba13.2 (major histocompatibility complex, class 1, UB alpha chain, subfamily 13, member 2): implicated via orthology, IEA based on HFE (Hsa)
- mhc1-uba13.3 (major histocompatibility complex, class 1, UB alpha chain, subfamily 13, member 3): implicated via orthology, IEA based on HFE (Hsa)
- mhc1-uba13.4 (major histocompatibility complex, class 1, UB alpha chain, subfamily 13, member 4): implicated via orthology, IEA based on HFE (Hsa)
- mhc1-uba14 (major histocompatibility complex, class 1, UB alpha chain, subfamily 14): implicated via orthology, IEA based on HFE (Hsa)
- mhc1-uba15 (major histocompatibility complex, class 1, UB alpha chain, subfamily 15): implicated via orthology, IEA based on HFE (Hsa)
- mhc1-uba16 (major histocompatibility complex, class 1, UB alpha chain, subfamily 16, member 1): implicated via orthology, IEA based on HFE (Hsa)
- mhc1-uba16.2 (major histocompatibility complex, class 1, UB alpha chain, subfamily 16 member 2): implicated via orthology, IEA based on HFE (Hsa)
- mhc1-uba16.3 (major histocompatibility complex, class 1, UB alpha chain, subfamily 16, member 3): implicated via orthology, IEA based on HFE (Hsa)
- mhc1-uba2.2 (major histocompatibility complex, class 1, UB alpha chain, subfamily 2, member 2): implicated via orthology, IEA based on HFE (Hsa)
- mhc1-uba4 (major histocompatibility complex, class 1, UB alpha chain, subfamily 4): implicated via orthology, IEA based on HFE (Hsa)
- mhc1-uba5 (major histocompatibility complex, class 1, UB alpha chain, subfamily 5): implicated via orthology, IEA based on HFE (Hsa)
- mhc1-uba6 (major histocompatibility complex, class 1, UB alpha chain, subfamily 6, member 1): implicated via orthology, IEA based on HFE (Hsa)
- mhc1-uba7.2 (major histocompatibility complex, class 1, UB alpha chain, subfamily 7, member 2): implicated via orthology, IEA based on HFE (Hsa)
- mhc1-uba7.3 (major histocompatibility complex, class 1, UB alpha chain, subfamily 7, member 3): implicated via orthology, IEA based on HFE (Hsa)
- mhc1-uba7.4 (major histocompatibility complex, class 1, UB alpha chain, subfamily 7, member 4): implicated via orthology, IEA based on HFE (Hsa)
- mhc1-uba7.5 (major histocompatibility complex, class 1, UB alpha chain, subfamily 7, member 5): implicated via orthology, IEA based on HFE (Hsa)
- mhc1-uba7.6 (major histocompatibility complex, class 1, UB alpha chain, subfamily 7, member 6): implicated via orthology, IEA based on HFE (Hsa)
- mhc1-uca (major histocompatibility complex, class 1, UC alpha chain): implicated via orthology, IEA based on HFE (Hsa)
- mhc1-uda (major histocompatibility complex, class 1, UD alpha chain): implicated via orthology, IEA based on HFE (Hsa)
- mr1l (major histocompatibility complex, class I-related like): implicated via orthology, IEA based on HFE (Hsa)
- mstn (myostatin, gene 1): marker via orthology, IEA based on Mstn (Rno)
- mstn.2 (myostatin, gene 2): marker via orthology, IEA based on Mstn (Rno)
- mtmr4 (myotubularin related protein 4): marker via orthology, IEA based on Mtmr4 (Rno)
- mtor (mechanistic target of rapamycin kinase): implicated via orthology, IEA based on Mtor (Rno)
- nedd4 (NEDD4 E3 ubiquitin protein ligase): marker via orthology, IEA based on Nedd4 (Rno)
- nfkbia (NFKB inhibitor alpha): marker via orthology, IEA based on Nfkbia (Rno)
- nr3c1 (nuclear receptor subfamily 3 group C member 1): marker via orthology, IEA based on Nr3c1 (Rno)
- opa1: marker via orthology, IEA based on Opa1 (Rno)
- pmp2 (peripheral myelin protein 2): marker via orthology, IEA based on Fabp4 (Rno)
- ppargc1a (PPARG coactivator 1 alpha): marker via orthology, IEA based on Ppargc1a (Rno)
- relb (v-rel avian reticuloendotheliosis viral oncogene homolog B): implicated via orthology, IEA based on Relb (Rno)
- rps6kb1 (ribosomal protein S6 kinase B1): marker via orthology, IEA based on Rps6kb1 (Rno)
- serpine1 (serpin peptidase inhibitor, clade E (nexin, plasminogen activator inhibitor type 1), member 1): marker via orthology, IEA based on Serpine1 (Rno)
- sgca (sarcoglycan alpha): marker via orthology, IEA based on Sgca (Rno)
- tgif1 (TGFB induced factor homeobox 1): marker via orthology, IEA based on Tgif1 (Rno)
- timm23 (translocase of inner mitochondrial membrane 23 homolog): marker via orthology, IEA based on Timm23 (Rno)
- tomm20 (translocase of outer mitochondrial membrane 20 homolog): marker via orthology, IEA based on Tomm20 (Rno)
- trim63 (tripartite motif containing 63): marker via orthology, IEA based on Trim63 (Rno)

Further genes annotated to more specific terms (5):
- ano5 (anoctamin 5)
- dysfl (dysferlin like)
- pip5k1c (phosphatidylinositol-4-phosphate 5-kinase, type I, gamma)
- slc16a2 (solute carrier family 16, member 2 (thyroid hormone transporter))
- zc4h2 (zinc finger, C4H2 domain containing)

Disease: muscular atrophy
Derangement in size and number of muscle fibers occurring with aging, reduction in blood supply, or following immobilization, prolonged weightlessness, malnutrition, and particularly in denervation.
Identifier: DOID:767
Synonyms: amyotrophia; muscle atrophies; Muscle Atrophy; muscle wasting; Muscular Atrophies; Neurogenic Muscular Atrophies
Parent terms: is a myopathy; is a Neuromuscular Manifestations; is a Atrophy
Child terms with annotated genes: Allan-Herndon-Dudley syndrome (1); lethal congenital contracture syndrome 3 (1); Wieacker-Wolff syndrome (1); Miyoshi muscular dystrophy (2)
